Organism: Homo sapiens
Source: Gene Ontology annotations
Aspect: biological process
Evidence codes: IDA direct assay; IEA electronic annotation; NAS non-traceable author statement; TAS traceable author statement

Genes annotated directly (11):
- ATP1A1 (ATPase Na+/K+ transporting subunit alpha 1): involved in, NAS PMID:24688018
- ATP1B1 (ATPase Na+/K+ transporting subunit beta 1): involved in, TAS PMID:18075585; NAS PMID:24688018
- BAK1 (BCL2 antagonist/killer 1): involved in, IDA PMID:9843949
- BAX (BCL2 associated X, apoptosis regulator): involved in, IDA PMID:9843949
- FXYD1 (FXYD domain containing ion transport regulator 1): involved in, NAS PMID:24688018
- FXYD2 (FXYD domain containing ion transport regulator 2): involved in, NAS PMID:24688018
- FXYD3 (FXYD domain containing ion transport regulator 3): involved in, NAS PMID:24688018
- FXYD4 (FXYD domain containing ion transport regulator 4): involved in, NAS PMID:24688018
- FXYD5 (FXYD domain containing ion transport regulator 5): involved in, NAS PMID:24688018
- FXYD6 (FXYD domain containing ion transport regulator 6): involved in, NAS PMID:24688018
- FXYD7 (FXYD domain containing ion transport regulator 7): involved in, NAS PMID:24688018

Genes annotated directly: involved in, IEA (5):
ATP12A, ATP1A2, ATP1A3, ATP1A4, SLC22A1

Complexes and other annotated entities (7):
- Sodium:potassium-exchanging ATPase complex, FXYD2 variant: involved in, NAS PMID:24688018
- Sodium:potassium-exchanging ATPase complex, FXYD3 variant: involved in, NAS PMID:24688018
- Sodium:potassium-exchanging ATPase complex, FXYD5 variant: involved in, NAS PMID:24688018
- Sodium:potassium-exchanging ATPase complex, FXYD6 variant: involved in, NAS PMID:24688018
- Sodium:potassium-exchanging ATPase complex, FXYD7 variant: involved in, NAS PMID:24688018
- Sodium:potassium-exchanging ATPase complex, FXYD1 variant: involved in, NAS PMID:24688018
- Sodium:potassium-exchanging ATPase complex, FXYD4 variant: involved in, NAS PMID:24688018

GO term: establishment or maintenance of transmembrane electrochemical gradient
The directed movement of ions to establish or maintain an electrochemical gradient across a membrane by means of some agent such as a transporter or pore.
Identifier: GO:0010248
Parent terms: is a monoatomic ion transmembrane transport
